Sch 58261
Homo sapiens, DSigDB

Evidence: PubChem bioassay activity

Targets (2):
- CYP3A4 (cytochrome P450 family 3 subfamily A member 4): Potency 31.6228 uM
- ALOX15 (arachidonate 15-lipoxygenase): Potency 19.9526 uM
